Organism: Homo sapiens
Source: miEAA, miRTarBase mature

microRNAs (28):
hsa-let-7c-5p, hsa-miR-132-3p, hsa-miR-136-5p, hsa-miR-141-5p, hsa-miR-148b-3p, hsa-miR-187-5p, hsa-miR-221-3p, hsa-miR-222-3p, hsa-miR-3161, hsa-miR-3163, hsa-miR-3672, hsa-miR-3689a-5p, hsa-miR-3689b-5p, hsa-miR-3689e, hsa-miR-3689f, hsa-miR-4282, hsa-miR-515-5p, hsa-miR-519e-5p, hsa-miR-548v, hsa-miR-5581-3p, hsa-miR-6796-3p, hsa-miR-6864-3p, hsa-miR-6872-3p, hsa-miR-8066, hsa-miR-873-3p,
hsa-miR-92a-3p, hsa-miR-99a-3p, hsa-miR-99b-3p

microRNA set: CSTF2T
